Organism: Xenopus laevis
Source: Alliance of Genome Resources disease annotations
Evidence codes: IEA electronic annotation

Associated genes (3):
- aptx.L (aprataxin L homeolog): implicated via orthology, IEA based on APTX (Hsa)
- atxn1.L (ataxin 1 L homeolog): implicated via orthology, IEA based on ATXN1 (Hsa)
- atxn1.S (ataxin 1 S homeolog): implicated via orthology, IEA based on ATXN1 (Hsa)

Further genes annotated to more specific terms (8):
atp2b3.L, atp2b3.S, atxn2.L, atxn2.S, atxn7.L, atxn7.S, tbp.L, tbp.S

Disease: olivopontocerebellar atrophy
A neurodegenerative disease that is characterized by progressive cerebellar ataxia, leading to clumsiness in body movements, veering from midline when walking, wide-based stance, and falls without signs of paralysis or weakness and has material basis in expansion of CAG triplet repeats (glutamine) resulting in degeneration of neuron in the cerebellum, pons and inferior olives.
Identifier: DOID:14784
Synonyms: Dejerine Thomas syndrome; familial olivopontocerebellar atrophies; Familial Olivopontocerebellar Atrophy; Idiopathic Olivopontocerebellar Atrophies; Idiopathic Olivopontocerebellar Atrophy; Inherited Olivopontocerebellar Atrophies
Parent terms: is a neurodegenerative disease; is a multiple system atrophy; is a primary cerebellar degeneration
Child terms with annotated genes: spinocerebellar ataxia 2 (2); spinocerebellar ataxia 7 (2); spinocerebellar ataxia 17 (2); X-linked spinocerebellar ataxia 1 (2)
